# sweat gland disease

Organism: Saccharomyces cerevisiae S288C
Source: Alliance of Genome Resources disease annotations
Evidence codes: IEA electronic annotation

A skin disease located in the sweat glands.

Associated genes (2):
- CTT1 (catalase T): marker via orthology, IEA based on CAT (Hsa)
- CTA1 (catalase A): marker via orthology, IEA based on CAT (Hsa)

Identifier: DOID:1383
Synonyms: sweat gland diseases
Parent terms: is a skin disease
